superoxide-generating NAD(P)H oxidase activity
Gallus gallus, Gene Ontology annotations

Catalysis of the reaction: NAD(P)H + O2 = NAD(P)H + O2-.

Identifier: GO:0016175
Parent terms: is a oxidoreductase activity, acting on NAD(P)H, oxygen as acceptor
Child terms with annotated genes: superoxide-generating NADPH oxidase activity (1)
Aspect: molecular function
Evidence codes: IBA biological aspect of ancestor; IEA electronic annotation

Genes annotated directly (9):
- NOX3 (NADPH oxidase 3): enables, IBA; IEA
- NCF1C (neutrophil cytosolic factor 1C pseudogene): enables, IEA
- NOX4 (NADPH oxidase 4): enables, IEA
- CYBA (cytochrome b-245 alpha chain): contributes to, IBA; IEA
- DUOX1 (dual oxidase 1): enables, IBA
- NCF2 (neutrophil cytosolic factor 2): contributes to, IEA
- NOX1 (NADPH oxidase 1): enables, IBA; IEA
- NOX5 (NADPH oxidase 5): enables, IBA
- NOS3 (nitric oxide synthase 3): enables, IEA
